# hair cell differentiation

Organism: Mus musculus
Source: Gene Ontology annotations
Aspect: biological process
Evidence codes: IBA biological aspect of ancestor; IEA electronic annotation; IEP expression pattern; IMP mutant phenotype; ISO sequence orthology; TAS traceable author statement

The process in which a relatively unspecialized cell acquires specialized features of a hair cell.

Genes annotated directly (8):
- Ercc3 (excision repair cross-complementing rodent repair deficiency, complementation group 3): involved in, IBA; IEA; ISO
- Tgm3 (transglutaminase 3, E polypeptide): involved in, TAS PMID:15740639
- Hes1 (hes family bHLH transcription factor 1): involved in, ISO; IEA
- Ush2a (usherin): involved in, IEP PMID:16301217
- Ercc2 (excision repair cross-complementing rodent repair deficiency, complementation group 2): acts upstream of or within, IMP (occurs in hair) PMID:17020410 | involved in, IEA; ISO
- Rhbdf2 (rhomboid 5 homolog 2): involved in, IMP (occurs in hair follicle) PMID:25546423; IMP (occurs in hair shaft) PMID:25546423; IMP (occurs in hair inner root sheath) PMID:25546423
- Dlx3 (distal-less homeobox 3): involved in, IMP (occurs in epidermis) PMID:18684741
- Lamc1 (laminin, gamma 1): involved in, IMP (occurs in hair shaft) PMID:27234308

Further genes annotated to more specific terms (58):
Minar2, Whrn, Grxcr2, Lhfpl5, Pcdh15, Slitrk6, Kcnma1, Notch1, Myo7a, Rac1, Rest, Myo3b, Nherf1, Fgfr1, Mcoln3, Alg10, Ripor2, Jag2, Tmc1, Gabrb2, Pdzd7, Clrn2, Ush1c, Clrn1, Kcnq1,
Rbpj, Elmod3, Slc44a4, Pou4f3, Strc, Atp2b2, Sod1, Pls1, Gfi1, Mir96, Clic5, Grxcr1, Dll1, Jag1, Myo6, Scrib, Tecta, Wdpcp, Ankrd24, Sec24b, Triobp, Cux1, Pafah1b1, Slc4a7, Gabrb3,
Ptprq, Gabra5, Tomt, Tprn, Myo3a, Atoh1, Tmem132e, Cdh23

Identifier: GO:0035315
Parent terms: is a epidermal cell differentiation; is a neuron differentiation
Child terms with annotated genes: inner ear auditory receptor cell differentiation (55); neuromast hair cell differentiation (2); vestibular receptor cell differentiation (3)
